crossover junction DNA endonuclease activity
Aspergillus nidulans FGSC A4, Gene Ontology annotations

Catalysis of the endonucleolytic cleavage at a junction such as a reciprocal single-stranded crossover between two homologous DNA duplexes (Holliday junction).

Identifier: GO:0008821
Synonyms: crossover junction endodeoxyribonuclease activity; crossover junction endoribonuclease activity; endodeoxyribonuclease RUS activity
Parent terms: is a DNA endonuclease activity, producing 3'-phosphomonoesters
Aspect: molecular function
Evidence codes: IBA biological aspect of ancestor; IEA electronic annotation

Genes annotated directly (4):
- ANIA_03186 (crossover junction endodeoxyribonuclease): enables, IEA
- ANIA_06728 (uncharacterized protein): contributes to, IBA
- mus81: enables, IBA; IEA
- slx1: enables, IBA
